# MP:0002908 delayed wound healing

Organism: Mus musculus
Source: Enrichr library MGI Mammalian Phenotype 2017
Set type: genes associated with a phenotype

Genes (44):
- Aimp1 (aminoacyl tRNA synthetase complex-interacting multifunctional protein 1)
- Ankrd1 (ankyrin repeat domain 1)
- Anxa1 (annexin A1)
- Bnc1 (basonuclin zinc finger protein 1)
- B4galt1 (UDP-Gal:betaGlcNAc beta 1,4- galactosyltransferase, polypeptide 1)
- Cpb2 (carboxypeptidase B2)
- CCL13
- Cd44 (CD44 antigen)
- Cdkn1b (cyclin dependent kinase inhibitor 1B)
- Clic4 (chloride intracellular channel 4)
- Cxcr2 (C-X-C motif chemokine receptor 2)
- Ddr2 (discoidin domain receptor family, member 2)
- Dst (dystonin)
- Egr1 (early growth response 1)
- Esr2 (estrogen receptor 2 (beta))
- Fgf2 (fibroblast growth factor 2)
- Hspb1 (heat shock protein family B (small) member 1)
- Ier3 (immediate early response 3)
- Il6 (interleukin 6)
- Krt6a (keratin 6A)
- Lepr (leptin receptor)
- Lum (lumican)
- Lypd3 (Ly6/Plaur domain containing 3)
- Mmp13 (matrix metallopeptidase 13)
- Mmp3 (matrix metallopeptidase 3)
- Mmp9 (matrix metallopeptidase 9)
- Ncoa6 (nuclear receptor coactivator 6)
- Nos2 (nitric oxide synthase 2, inducible)
- Penk (preproenkephalin)
- Ppara (peroxisome proliferator activated receptor alpha)
- Ppard (peroxisome proliferator activator receptor delta)
- Ppm1a (protein phosphatase 1A, magnesium dependent, alpha isoform)
- Prkch (protein kinase C, eta)
- Prss8 (serine protease 8 (prostasin))
- Pgf (placental growth factor)
- Rac2 (Rac family small GTPase 2)
- Sdc1 (syndecan 1)
- Sdc4 (syndecan 4)
- Spp1 (secreted phosphoprotein 1)
- Skp2 (S-phase kinase-associated protein 2)
- Slpi (secretory leukocyte peptidase inhibitor)
- Sorbs3 (sorbin and SH3 domain containing 3)
- Tlr3 (toll-like receptor 3)
- Trp53 (transformation related protein 53)
